rough endoplasmic reticulum
Sus scrofa, Gene Ontology annotations

The rough (or granular) endoplasmic reticulum (ER) has ribosomes adhering to the outer surface; the ribosomes are the site of translation of the mRNA for those proteins which are either to be retained within the cisternae (ER-resident proteins), the proteins of the lysosomes, or the proteins destined for export from the cell. Glycoproteins undergo their initial glycosylation within the cisternae.

Identifier: GO:0005791
Synonyms: RER; rough ER
Parent terms: is a endoplasmic reticulum
Child terms with annotated genes: rough endoplasmic reticulum membrane (42); rough endoplasmic reticulum lumen (1)
Aspect: cellular component
Evidence codes: EXP inferred from experiment; IBA biological aspect of ancestor; IEA electronic annotation; ISS sequence or structural similarity

Genes annotated directly (14):
- RPS26 (ribosomal protein S26): located in, EXP PMID:24930395; IEA
- RPL27 (ribosomal protein L27): located in, EXP PMID:24930395; IEA
- LRAT (lecithin retinol acyltransferase): is active in, IBA | located in, IEA
- RPS23 (ribosomal protein S23): located in, EXP PMID:24930395; IEA
- HCRT (hypocretin neuropeptide precursor): located in, ISS; IEA
- PTGDS (prostaglandin D2 synthase): located in, IEA; ISS
- RPS21 (ribosomal protein S21): located in, EXP PMID:24930395; IEA
- RPS29 (ribosomal protein S29): located in, EXP PMID:24930395; IEA
- CKAP4 (cytoskeleton associated protein 4): is active in, IBA | located in, IEA
- RPL18 (ribosomal protein L18): located in, EXP PMID:24930395; IEA
- HGFAC (HGF activator): is active in, IBA | located in, IEA
- RPS28 (ribosomal protein S28): located in, EXP PMID:24930395; IEA
- RPL6 (ribosomal protein L6): located in, EXP PMID:24930395; IEA
- F12 (coagulation factor XII): is active in, IBA

Genes annotated directly: located in, IEA (25):
RANGRF, SUCO, A0A286ZLV4, PKM, ITPR2, RPN1, ITPR1, CCDC47, STAU1, A0A8W4FIH6, ITPR3, PSEN1, TMEM97, CDKAL1, A0A8W4FKY3, A0A8W4F774, A0A8D0MS13, PLOD3, SPPL3, CA4, FKRP, HM13, I3LMI4, TMCC1, A0A286ZWW9

Further genes annotated to more specific terms (33):
LRPAP1, RPSA, PLOD1, RPL35, RPL23, SEC61B, RPL22, RPS20, MACO1, RPL10, RPS15, SEC61G, SRPRB, RPL32, RPL36AL, PI4KB, RPL11, RPL14, PIGA, SRPRA, RPL31, RPS17, SEC63, PLOD2, SEC61A1,
UBA52, EPM2A, RPS3, RPS18, RPL29, UBA1, ALG5, RPS16
